Organism: Sus scrofa
Source: miEAA, miRBase Seed family mature

microRNAs (1):
- ssc-miR-126-5p

microRNA set: AUUAUUA
